# multivesicular body membrane disassembly

Organism: Saccharomyces cerevisiae S288C
Source: Gene Ontology annotations
Aspect: biological process
Evidence codes: IBA biological aspect of ancestor; IMP mutant phenotype

The controlled breakdown of the membranes of multivesicular bodies.

Genes annotated directly (1):
- ATG15 (triglyceride lipase ATG15): involved in, IMP PMID:12499386; IBA

Identifier: GO:0034496
Synonyms: MVB membrane disassembly
Parent terms: is a membrane disassembly; part of multivesicular body organization
